Organism: Drosophila melanogaster
Source: Alliance of Genome Resources disease annotations
Evidence codes: IEA electronic annotation

Associated genes (2):
- Muc11A (Mucin 11A): marker via orthology, IEA based on MUC1 (Hsa)
- Muc12Ea (Mucin 12Ea): marker via orthology, IEA based on MUC1 (Hsa)

Disease: bird fancier's lung
An extrinsic allergic alveolitis which is caused by inhalation of antigens from avian excreta. The disease has symptom abrupt onset of dyspnea, has symptom cough, has symptom malaise, and has symptom fever, after exposure to antigen.
Identifier: DOID:13891
Synonyms: avian hypersensitivity pneumonitides; Avian Hypersensitivity Pneumonitis; bird breeder's lung; Bird Fancier's Lungs; Bird Fancier Lung; Bird Fanciers Lung
Parent terms: is a extrinsic allergic alveolitis; is a Occupational Diseases
